# positive regulation of endoplasmic reticulum tubular network organization

Organism: Dictyostelium discoideum
Source: Gene Ontology annotations
Aspect: biological process
Evidence codes: IEA electronic annotation

Any process that activates or increases the frequency, rate or extent of endoplasmic reticulum tubular network organization.

Genes annotated directly (1):
- DDB_G0289961 (transmembrane protein): involved in, IEA

Identifier: GO:1903373
Synonyms: positive regulation of endoplasmic reticulum tubular network organisation; positive regulation of ER tubular network organisation; positive regulation of ER tubular network organization; up regulation of endoplasmic reticulum tubular network organisation; up regulation of endoplasmic reticulum tubular network organization; up regulation of ER tubular network organisation
Parent terms: is a positive regulation of organelle organization; is a regulation of endoplasmic reticulum tubular network organization
Regulates: positively regulates endoplasmic reticulum tubular network organization
